Organism: Homo sapiens
Source: Harmonizome dataset PFOCR Pathway Figure Associations 2023
Set type: pathway

Genes (10):
- BAX (BCL2 associated X, apoptosis regulator)
- BCL2 (BCL2 apoptosis regulator)
- BCR (BCR activator of RhoGEF and GTPase)
- BIK (BCL2 interacting killer)
- CD40 (CD40 molecule)
- FADD (Fas associated via death domain)
- FAS (Fas cell surface death receptor)
- SMAD2 (SMAD family member 2)
- SMAD4 (SMAD family member 4)
- TGFBR2 (transforming growth factor beta receptor 2)

Gene set: PMC3202104__F2
EBV infection impacts on cell death and survival pathways in GC B cells (Pathway Figure Optical Character Recognition, )
Study: PMC3202104
Link: https://pfocr.wikipathways.org/figures/PMC3202104__F2.html
